# detection of cell density

Organism: Rattus norvegicus
Source: Gene Ontology annotations
Aspect: biological process
Evidence codes: ISO sequence orthology

The series of events in which information about the density of cells in a population is received and converted into a molecular signal.

Genes annotated directly (1):
- Atf2 (activating transcription factor 2): involved in, ISO

Further genes annotated to more specific terms (10):
- Ahr (aryl hydrocarbon receptor)
- Cdhr2 (cadherin-related family member 2)
- Dach1 (dachshund family transcription factor 1)
- Fap (fibroblast activation protein, alpha)
- Lats2 (large tumor suppressor kinase 2)
- Pak1 (p21 (RAC1) activated kinase 1)
- Smo (smoothened, frizzled class receptor)
- Srpx (sushi-repeat-containing protein, X-linked)
- Stk3 (serine/threonine kinase 3)
- Tspo (translocator protein)

Identifier: GO:0060245
Parent terms: is a detection of biotic stimulus
Child terms with annotated genes: contact inhibition (10)
